negative regulation of transforming growth factor beta receptor signaling pathway
Bos taurus, Gene Ontology annotations

Any process that stops, prevents, or reduces the frequency, rate or extent of any TGF-beta receptor signaling pathway.

Identifier: GO:0030512
Synonyms: down regulation of transforming growth factor beta receptor signaling pathway; down-regulation of transforming growth factor beta receptor signaling pathway; downregulation of transforming growth factor beta receptor signaling pathway; negative regulation of TGF-beta receptor signaling pathway; negative regulation of TGFbeta receptor signaling pathway; negative regulation of transforming growth factor beta receptor signalling pathway
Parent terms: is a regulation of transforming growth factor beta receptor signaling pathway; is a negative regulation of transmembrane receptor protein serine/threonine kinase signaling pathway
Regulates: negatively regulates transforming growth factor beta receptor signaling pathway
Aspect: biological process
Evidence codes: IBA biological aspect of ancestor; IEA electronic annotation; ISS sequence or structural similarity

Genes annotated directly (5):
- BCL9L (BCL9 like): involved in, IBA
- SKIL (SKI like proto-oncogene): involved in, IBA; IEA
- SPRY1 (sprouty RTK signaling antagonist 1): involved in, ISS
- SPRY2 (sprouty RTK signaling antagonist 2): involved in, ISS; IEA
- USP15 (ubiquitin specific peptidase 15): involved in, ISS

Genes annotated directly: involved in, IEA (28):
- ADAMTSL2 (ADAMTS like 2)
- SKOR2 (SKI family transcriptional corepressor 2)
- CIDEA (cell death inducing DFFA like effector a)
- WFIKKN2 (WAP, follistatin/kazal, immunoglobulin, kunitz and netrin domain containing 2)
- VASN (vasorin)
- SMAD7 (SMAD family member 7)
- CILP (cartilage intermediate layer protein)
- HTRA3 (HtrA serine peptidase 3)
- EMILIN1 (elastin microfibril interfacer 1)
- PDPK1 (3-phosphoinositide dependent protein kinase 1)
- SPRED1 (sprouty related EVH1 domain containing 1)
- STRAP (serine/threonine kinase receptor associated protein)
- GDF15 (growth differentiation factor 15)
- PRDM16 (PR/SET domain 16)
- SKI (SKI proto-oncogene)
- ASPN (asporin)
- ADAM17 (ADAM metallopeptidase domain 17)
- LEMD3 (LEM domain containing 3)
- FBN2 (fibrillin 2)
- CD109 (CD109 molecule)
- ZNF451 (zinc finger protein 451)
- VEPH1 (ventricular zone expressed PH domain containing 1)
- SPRED2 (sprouty related EVH1 domain containing 2)
- BAMBI (BMP and activin membrane bound inhibitor)
- PMEPA1 (prostate transmembrane protein, androgen induced 1)
- SIRT1 (sirtuin 1)
- LDLRAD4 (low density lipoprotein receptor class A domain containing 4)
- IL17RD (interleukin 17 receptor D)
